# hydrocodone pharmacodynamics pathway

Organism: Rattus norvegicus
Source: Rat Genome Database Pathway Ontology annotations
Evidence codes: ISO sequence orthology

The pathway of hydrocodone-target interaction and of the biochemical or physiological responses to drug. It primarily acts on the mu-opioid receptor. Genetic variations can cause differences in the response of the organism to the drug.

Genes annotated directly: ISO from SMPDB (30):
- Slc6a3 (solute carrier family 6 member 3)
- Pcsk2 (proprotein convertase subtilisin/kexin type 2)
- Adra1a (adrenoceptor alpha 1A)
- Atp1b3 (ATPase Na+/K+ transporting subunit beta 3)
- Atp1b4 (ATPase Na+/K+ transporting family member beta 4)
- Scn10a (sodium voltage-gated channel alpha subunit 10)
- Scn1b (sodium voltage-gated channel beta subunit 1)
- Grin2a (glutamate ionotropic receptor NMDA type subunit 2A)
- Atp1a1 (ATPase Na+/K+ transporting subunit alpha 1)
- Pomc (proopiomelanocortin)
- Grin3a (glutamate ionotropic receptor NMDA type subunit 3A)
- Grin1 (glutamate ionotropic receptor NMDA type subunit 1)
- Cacnb1 (calcium voltage-gated channel auxiliary subunit beta 1)
- Kcnd2 (potassium voltage-gated channel subfamily D member 2)
- Atp1a4 (ATPase Na+/K+ transporting subunit alpha 4)
- Chrnb2 (cholinergic receptor nicotinic beta 2 subunit)
- Htr1a (5-hydroxytryptamine receptor 1A)
- Cacna1a (calcium voltage-gated channel subunit alpha1 A)
- Drd1 (dopamine receptor D1)
- Kcnip2 (potassium voltage-gated channel interacting protein 2)
- Oprm1 (opioid receptor, mu 1)
- Atp1b2 (ATPase Na+/K+ transporting subunit beta 2)
- Atp1a2 (ATPase Na+/K+ transporting subunit alpha 2)
- Fxyd2 (FXYD domain-containing ion transport regulator 2)
- Slc6a4 (solute carrier family 6 member 4)
- Chrna4 (cholinergic receptor nicotinic alpha 4 subunit)
- Cacna2d2 (calcium voltage-gated channel auxiliary subunit alpha2delta 2)
- Atp1b1 (ATPase Na+/K+ transporting subunit beta 1)
- Atp1a3 (ATPase Na+/K+ transporting subunit alpha 3)
- Slc6a2 (solute carrier family 6 member 2)

Identifier: PW:0002452
Parent terms: is a hydrocodone drug pathway
